Organism: Drosophila melanogaster
Source: Alliance of Genome Resources disease annotations
Evidence codes: IEA electronic annotation

Associated genes (10):
- Rab27 (Rab27): implicated via orthology, IEA based on RAB27A (Hsa)
- CG13801 (uncharacterized protein): implicated via orthology, IEA based on OCA2 (Hsa)
- CG31693 (uncharacterized protein): implicated via orthology, IEA based on OCA2 (Hsa)
- hoe1 (hoepel1): implicated via orthology, IEA based on OCA2 (Hsa)
- hoe2 (hoepel2): implicated via orthology, IEA based on OCA2 (Hsa)
- CG11262 (uncharacterized protein): implicated via orthology, IEA based on OCA2 (Hsa)
- HERC2 (HECT and RLD domain containing protein 2): implicated via orthology, IEA based on HERC2 (Hsa)
- Hr96 (Hormone receptor-like in 96): implicated via orthology, IEA based on VDR (Hsa)
- zyd (zydeco): implicated via orthology, IEA based on SLC24A4 (Hsa)
- Slc45-1 (Solute carrier family 45 member 1): implicated via orthology, IEA based on SLC45A2 (Hsa)

Further genes annotated to more specific terms (89):
btl, CG8197, gb, Muted, pic, Glut1, Moe, comt, key, Prosbeta1, Raf, Nct, Kul, Sod2, p53, hay, sna, wor, CG7140, Ca-alpha1D, cher, Blos4, CG11980, RabGGTa, Ras85D,
bchs, didum, Tl, CG10681, PolH, Oatp74D, Lkb1, CG31495, p, Sox100B, SKIP, Blos1, MRP, Oatp58Dc, Oatp58Db, hbn, Rab32, Ccz1, Snapin, htl, kuz, al, O-fut1, Oatp33Ea, stan,
plx, Ercc1, Tehao, esg, Pvr, CG31139, g, Xpc, rb, PolA1, Xpac, Xpd, car, Hsc70-1, HPS4, eg, Zw, Mitf, mei-9, mus201, CG1090, HPS1, Cat, LTV1, Blos3,
Pldn, Spred, rumi, Nf1, csw, Blos2, Hmt-1, CatB, Oatp58Da, Toll-9, CG31076, Dysb, CG14562, mv

Disease: pigmentation disease
A skin disease that is characterized by discoloration of the skin.
Identifier: DOID:10123
Synonyms: Ito Syndrome; Pigmentation Disorder; Pigmentation Disorders; Schamberg's disease; Schamberg disease; Schambergs disease
Parent terms: is a skin disease; is a Pathologic Processes
Child terms with annotated genes: xeroderma pigmentosum (9); yellow nail syndrome (1); ADULT syndrome (1); dyschromatosis universalis hereditaria (2); Griscelli syndrome (2); inflammatory poikiloderma with hair abnormalities and acral keratoses (1); X-linked reticulate pigmentary disorder (1); terminal osseous dysplasia (1); Bloch-Sulzberger syndrome (1); Partington syndrome (2); neonatal jaundice (9); acanthosis nigricans (4); Cafe-au-Lait Spots (2); Hyperpigmentation (13); Waardenburg Syndrome Type 4 (1); Hypopigmentation (53)
